left auricular region
Mus musculus, Alliance of Genome Resources curated wild-type expression

Identifier: EMAPA:16816
Parent terms: is a common atrial chamber auricular region; part of common atrial chamber left part
Child terms with annotated genes: left auricular region endocardial lining (1)
Aspect: anatomical structure

Genes expressed here (1):
- Nppa (natriuretic peptide type A): (TS17, RNA in situ) PMID:10882515

Further genes annotated to more specific terms (1):
- Tmsb4x (thymosin, beta 4, X chromosome)
